H4K20me1_HepG2_hg19_1 (part 1 of 2)
Homo sapiens, Harmonizome dataset ENCODE Histone Modification Site Profiles

Set type: histone modification site profile
Association: gene-histone modification site profile associations by modification of histone near gene in cell line
Measurement: histone DNA-binding by ChIP-seq

Genes (3643):
VPS36, ATXN7L3, IDH1, NOL10, C8orf33, PROM2, PDGFB, INTS11, PSMC6, SNORD27, VEGFC, COASY, CRABP1, E2F4, SEZ6L2, SARS1, GLP1R, EIF3J, IKBIP, MYRIP, PAX1, OST4, CXCR5, GRB7, TMEM97,
SFT2D3, PPTC7, C22orf15, MPP2, HSPA13, SPRTN, SENP8, ETV4, STUM, OSTC, TNR, NOL11, GPN3, DDRGK1, PLK5, GIT2, DAGLB, BRICD5, ZNF445, HELQ, STK39, API5, SF3B5, LINC02693, HS3ST6,
FYTTD1, VPS18, MIR3656, SMNDC1, MIR3653, C2orf76, WEE1, NEUROD1, CAMK2N1, UBE2D2, ASPHD1, SLC38A3, RNASEH1, SNORD30, KCNS2, PCCA, HRK, TRIM41, EP400P1, KDELR1, SNORA3B, FSD1L, BZW1, BOP1, MRPS12,
H2BC3, MIR194-2, LOC339666, EXOSC1, FLII, RPLP2, SNORD96B, RPL27, FLVCR1-DT, SLCO3A1, SNORD71, NDUFB2, XPO7, TBL2, LOC100129361, MIR374B, CEP131, MIR4638, MIR638, UPF3B, NPDC1, BCAM, COBLL1, ING1, ODR4,
SERP1, RBAK-RBAKDN, RPS6KA2, SNORA53, SNORA18, TCF25, RAB11A, GEN1, MST1, MIR4686, TRHDE, HS6ST2, ETV3, SNORA47, USP25, MIR1282, CAMK1D, VTI1B, SLC26A4, LOC439994, BACE2, NIFK, ABHD12, PPP4C, SLC20A2,
UTP15, ADCYAP1, TMEM260, MERTK, ARHGAP18, GALM, NTAN1, MKNK2, PLIN1, PPP1CA, SLC25A48, MRPS25, PTPN23, HGS, ORMDL1, ZNF664-RFLNA, ZNF668, DNAJB4, MIR4312, MIR629, EIF3I, SCUBE3, ZNF831, CFAP46, SIRT1,
PGD, RPUSD4, C11orf96, SNX22, ITGB1BP2, ECSIT, TUBG1, TTI1, HAP1, SNORD5, ZNF584, TRIM29, SS18, CYCS, SPRY1, CBFB, ADSL, SNORA67, PPFIA1, NR4A2, MAPK11, DIPK1C, CFL2, STX17, RAD23A,
MFF, PYGO2, NPPC, DCAKD, NAF1, SBSPON, USP5, SPATA2L, SOX7, KLC1, KIT, SUGP1, RAMP1, TRAF3IP2-AS1, ZNF410, E2F5, SNORD16, GALR2, HMX1, SUMO2, DDX31, DLGAP4, MIR3146, RNASE12, DRC4,
ICMT, LOC285074, KLHDC10, ADAMTS9, RHPN2, MAP3K4, SNORD1A, SCARNA6, WBP2, CPSF1, FLVCR1, ACVR2A, VAX2, USP15, HDAC7, SNORA64, CCDC17, CWC25, XKR7, CCAR2, HAGH, FAM117B, MIR4761, HEATR6, OPN3,
FOXL2NB, TRPV1, MIR4523, EED, SLC29A4, LSM6, GRAMD1A, C12orf60, CLCN3, DPP9, TBP, ITLN2, CTSA, NAB2, PCGF1, MEX3D, IRF2BP1, FURIN, RPGRIP1L, TANGO2, MDFI, MYDGF, WDSUB1, ABCA11P, RPS27,
THAP2, EEF1B2, BRAP, PFKL, EHD4, ARL4D, FAM78B, LBX1, KPNA2, SNORD59A, SNORD73A, SASH1, PEDS1-UBE2V1, SRI, SAP18, MFN2, ZNF136, CDS1, HBA1, TEX261, APPL1, CENPN, RNF212, KIFC3, SIRT5,
SIRT7, KIAA0753, CBFA2T2, IL1RAPL2, ZNF639, SVOP, CDKN2AIP, LAMA4, TBC1D10B, MRPL49, RESF1, SDHAF2, SNORD83B, FAM174C, NR1I3, PLEKHA5, HPS5, NKAIN4, CYP2B7P, ATP5ME, ENTREP1, MIR550B1, TTBK2, FIS1, FBLIM1,
MIR99B, MTMR3, TMEM217, CRAT, DGKE, MIR1227, MORN5, MIR3646, RPP14, ARMC6, RASAL2, MIR3197, CFDP1, PPP2R5E, MRPS23, MEIS3, GLE1, RASA1, DDHD2, MIR1185-2, GABRQ, TASOR2, NUP50, SNORD58B, TRMT112,
FADD, TSACC, SMCR8, DGCR5, ACTC1, RNF40, KPNA6, TOE1, RETSAT, LOC90784, SLC60A1, UBA52, SMC1A, OCA2, SGSH, OR51F2, KIN, MIR4787, SNORD36C, BCL2L11, TRRAP, PSTPIP2, PDPK1, FGF4, KIF4A,
EIF2AK1, SNU13, TMEM154, PPA1, SNORA17B, FGD3, MASTL, MED1, ECHDC1, EML3, RNF8, RUFY2, SDF2L1, ACO2, SLC52A2, HSBP1, CIMIP5, PLCE1, CA2, ADO, FGF20, NPY4R, USP27X, TAF9, UBE2D1,
EDC4, MIR577, FLVCR2, NDUFAF5, MIR1275, RNASE11, HAUS8, IBA57, RCOR1, SRPX, H2BC8, TYW5, RFC1, CMA1, SEPTIN5, TMEM65, SEC24B, SCAMP2, RCL1, SDHAF1, VPREB1, ONECUT3, CDC42EP2, GANAB, TYSND1,
C1orf174, SBNO1, RAC1, CLU, POU4F2, MIR4520-2, EXOSC3, MAPKAPK3, LLGL2, SARNP, SLC30A4, HECA, STRN4, SNORD46, MIR7-3HG, TMEM234, ZNF276, GPR35, PDS5A, METRN, KHDC4, SEC22C, MIR3944, CHP1, EGLN2,
HMGB1, EXOSC2, RBFOX3, SEZ6L, ARCN1, MCM3AP, KIAA0586, SCARNA20, TMEM41B, PA2G4, SNORD79, MAP3K15, MIR655, SNORD50A, PPP1R3C, CDK19, PRUNE2, PIP5K1C, STAU2, NTNG1, EN2, ZFYVE28, EIF2B2, ZC3H10, BRPF1,
RAB4B, FOXG1, TMSB15A, ENOPH1, MDH1, GCHFR, SCARB1, INPP4A, LOC100190940, CPTP, FRG1, FGF9, CPSF4, LRP2, JMJD7, PDXDC2P-NPIPB14P, TMEM184C, ERI2, MIR937, ST7L, MIR623, RB1, SCGB1D1, UBAC1, RBPMS2,
IL10RB, RAD17, DNAJC11, MMD, PDCD6, NOB1, SNORA15, MTMR14, OSBP, SNORD28, NT5C3B, TOMM6, NAPG, SPIRE2, RNASE4, ESCO1, KLHL5, ARHGAP31, SLC35A5, TMEM131L, PARN, IGBP1, SNRNP70, SNORA62, L1CAM,
SOWAHC, CMTM4, TMEM70, SFSWAP, ESR1, SDAD1, MIR1248, TMEM87A, PDZD11, SLC23A3, LIPG, MIR1250, UBA3, TOMM40, HTR5A, PODXL, LTN1, MIR4521, PIGT, AKAP10, SNORA57, DDN, SLC7A6OS, GABRP, MIR1304,
GRB2, EMC7, PER1, RPL36AL, FBXO24, SNORA5C, SNORA74A, KLHL29, ZNF213, BIN3, RALB, PARD6A, MAX, MIR4326, NFASC, XPO5, SNORD35A, MED19, SLC52A3, KATNBL1, LGALS3BP, DPYSL4, CEACAM5, CNOT8, NIM1K,
TRIAP1, ADAM17, CACNA1C, APAF1, PRH1-PRR4, RAC2, OR10G9, MIR324, ATXN10, TGFA, ADCK5, LRCH4, CABP1, COPS5, ADAMTS7, ASNSD1, ID3, ADAM8, PAX2, CNTROB, CSKMT, MAGEF1, H2AC11, SRP9, WNT5A,
YEATS4, SH3GL1, MINAR1, EXOC3L4, CHGA, PDE6D, SRRT, EPOP, ANKS1A, SCT, GADD45B, TFCP2, ATG4B, HMGN2, HSPA4, TMPO, RPL36A-HNRNPH2, SLC33A2, THAP4, SUV39H2, ANKRD18DP, MFSD2A, AKR1C1, WASF2, AFG3L1P,
COPE, TRIM15, ANKRD34C, METTL23, GCC1, SLC12A2, MLLT6, ANAPC16, WNT3A, ZNF319, SMARCC2, EEF2K, H2BC7, APOBEC3A, HAR1A, PABIR1, ZNF587, TXNDC17, KDM2A, GMPR, HNRNPU, RPS27L, MIR381, ARHGAP35, AFG2B,
SCAND2P, LRRC73, RUVBL2, TUT7, ZNF646, B3GNT5, PDCD6IP, MIR543, KIZ, SOCS3, PRCP, SOST, MIR557, SEPTIN10, LOC727896, ZSWIM5, RAB5C, NGRN, IMP3, DERL1, SERPINE1, ZSCAN30, SRP19, DEPP1, TMEM92,
LOC728743, H3C4, GLYATL1, UQCRB, DPP8, SIGLEC6, MDGA1, DYNC1I2, MAN1A2, DDX10, GCAT, FKRP, ANG, SUDS3, AGMAT, DLD, ZNF511, ZC3H7B, LINC00200, SNORA81, CALCOCO2, PTGES, MED6, C10orf71, DALRD3,
OCEL1, IMP4, MAP2K7, SNORA65, LYSET, GNAI2, METTL17, SNORA17A, SP1, NUTF2, ZDHHC5, PLEKHM2, B4GALNT4, BPIFA1, MMP24, MIR1306, ADAT3, PCBP4, ZMAT5, SVIL, DGKD, PI4K2A, AP1AR, IL6, SAP30,
SORT1, TGM1, SNORD23, TCIM, BRD7, FAH, FAM30A, NGFR, OSBPL6, GSTZ1, RAE1, ITGA3, GREM1, USP20, NFYC, MRPL10, CASK, APCDD1L, MIR3064, PLPPR2, UBE2V2, SIK2, NME1-NME2, ARID4A, ANAPC2,
VMA22, SELENOO, HCN2, ROR1, MYH6, SNORD38A, AKTIP, SNORA40, CBX3P2, PHKB, SNORA2C, MRPL43, N4BP2L2, REEP3, CHI3L1, PCF11, ZBTB4, OPRL1, ZNF443, SNORD116-22, PDE10A, TAS1R1, UBALD2, NBAS, NKAIN1,
JAM3, SNORA36C, ZFAND6, MYLK2, NRTN, TMEM158, CDC5L, PFKFB3, THAP7, CCDC40, SMCHD1, POLD4, AMN, PDZD4, F3, KDM5C, KLHL36, RAB21, ZNF524, RNU4ATAC, WNK4, ARHGEF28, TMEM185A, CCNQ, ADAM2,
MIR1207, TTC38, RNF24, STK40, SMTN, DCUN1D4, PMPCB, BAHD1, NDOR1, FGF8, MIR3153, FAM174A, PHACTR3, DNM2, ZNF740, FOXJ2, MIR4479, TLCD3B, MSH2, COX16, PAG1, TBC1D10A, NUFIP1, H4C2, LOC284950,
BCAR3, LRRC41, OIP5-AS1, DUOXA2, LOC256880, NOMO2, FASTKD2, OXA1L, RPL6, PLXNA4, RBM44, ZKSCAN2, MIR558, ALAD, FLJ33534, LOC100130880, KIAA1191, PTPN11, CSHL1, SNORA72, JKAMP, ARID3B, KMT2D, SLC10A2, LOC100506801,
BRMS1L, CBX5, LINC00324, MIR3925, ARL16, LYSMD3, INTS10, MTRR, SMARCD2, SYMPK, FLJ37035, PLEKHD1, PPARD, ARL6IP1, MIR4263, VWA1, CDKN2D, RILPL1, NOC2L, CACNG4, FAHD1, MTCL2, ANKRD30BL, LBX2, MIR3130-2,
MYO1D, XRN2, SUMO1P3, USP6NL, LATS2, HSF1, EMX1, UNC119, MIR3160-1, SNORD82, CCDC157, BRF1, TRIP10, LSM1, SKIL, C19orf53, QPCTL, KLHL28, NEUROG2, SNORD35B, PPM1D, RBM10, SPOP, NPAS3, GRSF1,
GNG10, CMTM3, TFCP2L1, EIF2B4, SSBP2, CYP26A1, AKAP13, NRBP1, MRPS7, LINC00485, IK, MLLT10, RHOF, TMEM72, MAPK8IP3, MIR4658, NMT2, PRKDC, RFX4, TBC1D3, DAD1, APLN, TCAP, MIR135A1, SRA1,
TMEM183BP, MC3R, GPX2, ARPC1B, CTSG, CPSF3, UBE2A, HTT-AS, NR1D2, CXCL3, IGHMBP2, LOC81691, CCT7, BDP1, RPS4X, LOC100133286, PTGR3, PCNT, MIR4322, ZNF407, GRM8, INIP, CDH13, CENPB, KRT6A,
SNORD104, MIR4530, RTN3, UMODL1-AS1, ADCY4, SNORD51, MIR301A, VBP1, SGTA, TIGD3, DNAJC1, RAB28, SCRT2, ZMYM1, CBR3, STK32A, PRDX1, CHCHD1, HAS2, LOC93622, POLR2E, ZNF264, MED11, ST3GAL3, MED8,
ANGPTL8, NECAB2, BARHL1, NCLN, SNORA27, SERINC4, ABRAXAS2, TP53BP1, JMJD7-PLA2G4B, STX4, USB1, C20orf144, SYTL2, UPRT, MIR4426, WIPI2, KRAS, TRABD2A, PLIN3, RPN1, MIR210HG, PATL1, TRIM67, NBPF1, PHF20L1,
PSMD8, PRPH, NUP155, DUSP4, ERCC2, DNAJC2, KCNJ11, SNORA7B, LOC100128531, PADI2, ASB3, ZZEF1, ING2, PDCL, ARMCX3, MIR3666, RBX1, TUBGCP4, RASGRF1, ZDHHC8BP, ATG101, JOSD1, ECT2, ORAI3, REEP4,
ISCA2, NIPA1, TSNAX, MCEE, PAPSS1, LHX4, TMEM208, COL6A4P1, BICDL1, CCNL2, QRICH2, HAUS3, KAZN, SIRT3, CT83, METTL14, ARHGAP26, DNTTIP2, HNRNPA1, TPST1, CACNB4, DOCK3, ZNF496, BCL10, PRMT2,
TXNL4A, GPN2, POLH, PRKRA, MIR26B, SNORA60, MED30, DYM, SLC75A1, ADAMTS17, CNTNAP5, RBBP7, WHAMM, WDR20, CHN1, AP1G1, IRF3, RIC3, CD38, LOC100506548, GFOD3P, CASTOR1, ZNF841, GPR158, SH3GLB2,
KCNQ1DN, UBXN4, TCP1, SMOX, SARS2, AATF, POMT2, NDRG4, RRM2, SLC12A5, DQX1, ITGAV, KRIT1, TET3, MRPL21, CDCA7L, MRFAP1L1, KCTD7, ROCK1P1, KLHL17, CHAT, ESRRA, COQ2, ADD1, FAM24A,
TFB2M, EPHB4, MDH1B, RIBC1, UBL5, ZNF746, SMIM13, PRIMPOL, SETD1A, PRMT7, COL6A1, RASD2, TERF2IP, RBFOX2, HPS4, ATP2B3, TBC1D2B, CLIP1, SNORD78, SNORA29, SCAMP4, AOC2, DOCK11, AP1B1, DHRS13,
SEC14L5, SSH1, KTN1, MLC1, HNRNPDL, OTOF, SPR, LAMTOR5, PRDX5, KCTD6, MIR125B2, SNTB2, IGSF8, ZBTB26, EDA, MIR487A, PRKY, RNASE1, SNORD47, RAD54L2, USP42, RNF121, TOMM70, FGF5, NHSL1,
PCYT2, DBIL5P, MRPL51, FKBP2, SF3A3, TIMM44, CHORDC1, ACAD10, RASGEF1A, ROM1, GDAP1L1, USP35, UTP3, MAIP1, PRKCD, CYGB, SPSB4, TMEM63B, FH, GABBR2, TPP2, LPCAT3, MIR550A1, STAT1, MESD,
ARMH1, SH3BP1, MPHOSPH10, GRIA2, RSAD1, ELMO2, SLIT3, LEO1, COX6C, INSRR, RABAC1, CCDC160, CDC42BPB, ZNF512B, MIR4729, PCNA-AS1, MIR29B1, MYSM1, AKT1S1, ERO1B, ZNF674, WARS2, CLPTM1L, HLA-E, SNORA51,
NCAPD2, PDCD4, TUBGCP2, PEX16, MIR1469, GDPD2, DNAJB14, RBMY3AP, MIR3654, TUBD1, PDIA4, RAB1B, MTMR12, LRFN3, STAT3, KCNC1, APOA1, GZMM, TMEM255A, ZNF446, SHBG, FOXA3, DSTN, ATG2B, ZFC3H1,
POU2F3, AVPI1, SYNDIG1L, VWCE, STMN3, TWNK, RTN2, DPP3, CEACAM6, MIR212, SCAND1, GLYR1, SNORD116-20, IGSF6, DUSP11, SNORD19B, TEX264, MIR124-3, S1PR5, OPRM1, MIR4665, RBL2, MIR4667, TMEM127, PISD,
SIRPA, SNORA16A, FLJ45079, PVALB, EPS8L3, MBOAT7, SOX5, MIR3678, SETD2, HS3ST4, CDYL2, SCN2A, SNHG9, RMND5A, PURB, ZNF2, GPRC5B, GNAO1-AS1, MIR4712, INSR, GSTT1, CDH2, CEPT1, NSG2, INTS1,
SEM1, PLPP4, FRMD3, AKAIN1, NIPAL4, PELI3, ARHGEF16, LOC100505666, ATP6V0D1, PADI4, KANSL2, RPS21, CCNYL1, TTLL4, MARCHF5, JCAD, NPEPPS, SEC63, CHD4, PACS2, LOC493754, MIMS2, ZZZ3, PSMD7, XPO4,
SPTSSA, TRAPPC1, GTF2H1, MMS19, NR2C2, CRK, MIR4657, NELFB, MIR487B, MIR3130-1, CHPF, SLC22A17, PPP1R26, ST3GAL2, CHP2, MAVS, ZNF767P, MIR5047, ZNF24, CCN1, RPS23, SNRNP25, KXD1, BCCIP, CRTC1,
HOXD1, PMPCA, MIR1197, MPLKIP, SNORA5B, CPNE3, HNRNPUL2-BSCL2, SAV1, RAB35, PDIA3, APOC2, ZNF749, GJD2, SPNS2, RPLP0, H1-4, RFFL, MIR505, TH, PEX39, MIR940, SPATA25, SNORD125, UBXN2A, DAB2IP,
EFR3B, EI24, SNORD52, ZNF263, EPHA10, IRGQ, SNW1, RNF4, ZCCHC17, WIPF3, FTSJ3, TBCEL, DPAGT1, JMJD6, TBC1D17, MRPS14, TRAPPC8, PI4KA, INVS, HNRNPA1P10, MIR3167, RASSF4, SAP130, INPP5E, TTC17,
NAA60, IL25, ZYG11B, HOXC8, AFG3L2, IPO7, BZW2, DPH7, MRGBP, CRYAA, TUBA1B, SLC25A38, SNORA37, WDR36, MRGPRF, RPS6KB1, EEF1G, LOC729609, ZNF780A, LHFPL5, KLHL25, TINAGL1, ZFP30, TCEA3, RCE1,
TUBGCP6, C8orf82, BCAT2, AP3B2, DELE1, KIF13A, PSMA4, CLPTM1, OGDHL, MBD3, DHX8, GYS1, SPCS1, MAGI3, FKBP8, MYO10, PSPH, SNIP1, NRGN, NCAN, PHF24, CEP170, DACT3, PRR34, CD300C,
DDX20, NRF1, MTRNR2L3, ZNF784, C2CD2, DROSHA, STAT5B, ZGPAT, CITED1, FSTL5, PLXDC1, MIRLET7F1, PAX9, PSMD13, KCNK15, TAF7, FYRD1, SNORD32A, KAT8, ATP6V0A2, ATF7IP2, COPS9, PIP4K2A, DKK1, MT1G,
MIR548H4, TESK1, ABHD11, RSBN1L, NOP16, UQCR10, MAP4K5, RPS13, PGP, JAG2, CORO6, PCNX3, FARS2, UQCRFS1, SNORD108, PMS2P3, VPS26A, SYVN1, UBE2G1, EIF4EBP2, ZNF669, SRP68, STX11, DOP1B, CYRIB,
HYPK, ZBTB16, CSPP1, CHRNA7, TNIP2, TADA3, COA8, LOC100287944, SELENOS, DVL2, PDE2A, IER5, DNAJA3, TPR, ZSWIM1, UNC5B, KRABD5, ARFRP1, PRPF39, LINC00051, BMPR2, SNORD18C, PIH1D1, ANKMY1, RNF181,
DPF1, PDGFRA, MXD1, GNPAT, ZNF271P, PCBD1, ACOT7, CAPNS1, EXOSC6, AGBL2, PRPF38A, MAP1S, H2AC15, TNFRSF14, CFAP157, WDR6, NDUFV3, TRABD, VIPAS39, FBXO21, PDK4, POLR2H, MIR3677, CD99P1, TAF3,
RALGAPA2, ZBTB43, CRIPT, NUP98, UNC45A, FARSB, DESI2, EXOC8, ARPC4-TTLL3, KCNN1, FAM184B, BNIP2, GAREM2, MTMR4, SCYL1, ACAT1, KDSR, MIR1277, PMM1, ANKIB1, GSTA4, SYT14, RAPH1, SNORD121A, ENTPD4,
PSEN1, NUP205, LSM14B, PAAF1, SNORD1B, ARL5B, SNRNP27, DHPS, ZDHHC3, ABL2, FAHD2A, RNF130, SETD6, GGA3, CH25H, RPS25, MIR7-3, FJX1, CLOCK, UQCRH, PSMC3IP, NT5DC2, TMEM183A, UBC, RPS15AP10,
NRN1, RNF111, AK5, OR4N5, TMA16, NOS1AP, YME1L1, ARF3, SDF2, MIR4721, EPB41L2, SNORA70, SH3KBP1, RNASEH2C, NQO2, ANO1, FAM193A, RNF2, LSG1, TCFL5, UBE4B, SCAMP5, RAP2A, FLCN, KIAA1958,
UMOD, NARF, SNORD36B, BAIAP3, NRN1L, THOC6, SLC2A4RG, SETD7, SIRAL1, PPP1R8, STRA13, PPP1R36, PLEKHG2, LOC284080, VSTM2B, PGAM5, SMIM5, SELENOK, WDR97, NUB1, JPT1, FDX2, PFDN2, FSCN2, HINT1,
SF3A2, MIR601, TMEM198, COL9A3, NDEL1, GALT, MIR4274, COG2, ERV3-1, NUDC, CAPN7, ACVR1, RAB9A, CREBBP, COA4, GAREM1, MRC2, COL18A1-AS1, SNORA33, SRRD, SNORD99, C2CD2L, POLG, MRPS6, ZNF550,
SNORD102, PHYKPL, MRPS35, MYB, MIR3926-2, EIF1B, SRCAP, CFAP119, L3MBTL3, LSR, CCDC9, ERLEC1, PPP1R3E, TMEM150A, NCK1, C2CD4A, QRICH1, CAGE1, MIR3913-2, ATP5PB, ATP5F1B, BCL2L12, TECR, MIR626, PIGM,
HMGB2, SNORA52, NXT1, NUDT21, HPCAL4, DDX1, SMIM19, FABP7, ABT1, SERPINB9, CYB5D2, MKRN3, MCM4, TTC32, METTL6, HILPDA, UBR3, TMEM243, CNN2, CSTB, PSMC1, COQ10B, SLIRP-OT1, RND3, PLEC,
GALNT9, MIR3928, MAGT1, PTP4A2, PURA, CARHSP1, SNORA50C, ZNF563, RNF43, RBM27, MIR2276, PLEKHH3, ZFP64, ID1, SF3B4, MARK2P9, IL7, KARS1, NDST1, SLBP, RBBP5, SNORA69, STX6, ILKAP, PEAK3,
MIR21, RAD9B, DBF4, STX5, GRTP1, LRPAP1, CA12, MAN2C1, CEP104, SNORD34, SNORA78, MIR3975, FARSA, KNDC1, TRIM4, TBC1D3F, CFAP410, ATP2A2, MIR3193, WASF3, PHACTR4, MIR483, PTPRN, LRRC59, LOC440461,
RPS16, MIGA2, MIR299, GLRX, SNORD116-18, AP4M1, GCDH, RANGAP1, MIR4745, PHF23, ZNF780B, SMC6, EDN2, SLIT1, RILP, MIR3662, LINC00597, CHRNA3, SNORA11, RHOG, SCARNA1, SNORD4B, NKTR, PRLH, VPS53,
GPR157, C14orf132, ENPP3, FAM13C, JMJD1C, MGAT4A, TAF6, ROBO3, TET2, NR4A1, REV3L, MIR3687-1, ACTL6B, VIPR2, SNORA13, IL17REL, NOG, IQCN, HDIP1, LRRTM2, UBE2J2, THBD, NTRK3, PRPF6, TREML4,
CFAP299, NOP53, EIF2S3, ARPC4, ZNF597, HAR1B, ZNF14, DCAF1, G6PD, DUSP28, CEP192, MEX3A, FAM168B, NKX2-5, MARCHF3, SNRPD3, DDX46, DGKH, PIGU, NDUFB11, MYG1, HTT, HOXD3, SHOX, MIR125A,
HNF1A-AS1, DLGAP3, SNORD36A, NOTCH2NLA, PKN1, KTI12, MCM3, SEC23IP, IREB2, CLDND1, CERS6, TAS2R8, SSR2, MAPRE1, RBM5, RPS2, RAVER1, SCRT1, ASB6, SENP5, MAN1C1, SPATA24, EIF4ENIF1, TUBB2B, ZDHHC16
